# Aebp2

Organism: Mus musculus
Source: miEAA, miRTarBase mature

microRNAs (2):
- mmu-miR-15a-5p
- mmu-miR-7b-5p
